Gene set: 11573962-Table2
Species: Homo sapiens
Database: Harmonizome dataset GeneSigDB Published Gene Signatures
Study: PMID:11573962
Link: http://genesigdb.org/genesigdb/signaturedetail.jsp?signatureId=11573962-Table2
Set type: PubMedID
Association: gene-PubMedID associations by PubMedID of publication reporting gene signature
Measurement: association by data aggregation

Genes (25):
CASP7, CASP3, TRAF2, CASP6, MAP3K14, CASP4, TRAF3, CASP1, CRADD, CASP9, BIRC3, CASP5, TNFRSF10B, DAXX, FAS, CASP10, CFLAR, CASP2, GAPDH, TRAF6, BIRC2, CASP8, TNFRSF1B, TRAF5, ACTB
